# Fallopian Tube Carcinoma

Organism: Homo sapiens
Source: Enrichr library DisGeNET
Set type: genes associated with a disease
Resource: https://www.disgenet.org

Genes (18):
- ACTN4 (actinin alpha 4)
- ATM (ATM serine/threonine kinase)
- BARD1 (BRCA1 associated RING domain 1)
- BRCA1 (BRCA1 DNA repair associated)
- BRCA2 (BRCA2 DNA repair associated)
- CCNE1 (cyclin E1)
- CDKN1B (cyclin dependent kinase inhibitor 1B)
- CIB1 (calcium and integrin binding 1)
- DNAI7 (dynein axonemal intermediate chain 7)
- EGFR (epidermal growth factor receptor)
- ERBB2 (erb-b2 receptor tyrosine kinase 2)
- MUC16 (mucin 16, cell surface associated)
- NBR1 (NBR1 autophagy cargo receptor)
- NF2 (NF2, moesin-ezrin-radixin like (MERLIN) tumor suppressor)
- PSMC3IP (PSMC3 interacting protein)
- RAD51D (RAD51 paralog D)
- SPINT2 (serine peptidase inhibitor, Kunitz type 2)
- TP53 (tumor protein p53)
